PKD1L2 (Homo sapiens): relations recorded in curated interaction databases

PKD1L2 interacts with ALMS1 (BioGRID) [PMID 33961781]; AP5B1 (BioGRID) [PMID 33961781]; C5orf34 (BioGRID) [PMID 33961781]; DDX39A (BioGRID) [PMID 32393512]; KIAA1191 (BioGRID) [PMID 33961781]; KIF11 (BioGRID) [PMID 33961781]; LINC00839 (BioGRID) [PMID 30631154]; MAP3K7 (BioGRID) [PMID 33961781]; MICU1 (BioGRID) [PMID 33961781]; MICU2 (BioGRID) [PMID 33961781]; MTNR1A (IntAct/BioGRID) [PMID 26514267]; RAB3GAP1 (BioGRID) [PMID 33961781]; RAD21 (BioGRID) [PMID 33961781]; RAD50 (BioGRID) [PMID 33961781]; REXO5 (BioGRID) [PMID 33961781]; RLIM (BioGRID) [PMID 33961781]; SRPK2 (BioGRID) [PMID 26167880]; SYNCRIP (IntAct/BioGRID) [PMID 30021884]; TAB2 (BioGRID) [PMID 33961781]; TCP11L1 (BioGRID) [PMID 33961781]; TRIM65 (BioGRID) [PMID 33961781]; ZNHIT2 (BioGRID) [PMID 33961781].